Organism: Homo sapiens
Source: Enrichr library Rare Diseases AutoRIF Gene Lists
Set type: genes associated with a disease
Resource: https://amp.pharm.mssm.edu/geneshot/

Genes (12):
- AFP (alpha fetoprotein)
- SRI (sorcin)
- POLE (DNA polymerase epsilon, catalytic subunit)
- VIP (vasoactive intestinal peptide)
- CD74 (CD74 molecule)
- BAD (BCL2 associated agonist of cell death)
- PIP (prolactin induced protein)
- HIRA (histone cell cycle regulator)
- CD68 (CD68 molecule)
- APC (APC regulator of Wnt signaling pathway)
- CD4 (CD4 molecule)
- KIT (KIT proto-oncogene, receptor tyrosine kinase)

Gene set: Herpes virus antenatal infection
